Compound: prochlorperazine
Species: Homo sapiens
Database: DSigDB
Evidence: ChEMBL activity

Targets (12):
- BAZ2B (bromodomain adjacent to zinc finger domain 2B): Potency 19952.6 nM
- CBX1 (chromobox 1): Potency 31622.8 nM
- CYP1A2 (cytochrome P450 family 1 subfamily A member 2): AC50 2511.89 nM; AC50 1000.0 nM
- CYP2C19 (cytochrome P450 family 2 subfamily C member 19): AC50 1995.26 nM; Potency 1995.3 nM
- CYP2C9 (cytochrome P450 family 2 subfamily C member 9)
- CYP2D6 (cytochrome P450 family 2 subfamily D member 6 (gene/pseudogene)): AC50 794.33 nM; AC50 398.11 nM; Potency 398.1 nM; Potency 794.3 nM
- CYP3A4 (cytochrome P450 family 3 subfamily A member 4)
- EHMT2 (euchromatic histone lysine methyltransferase 2): Potency 7943.3 nM; Potency 14125.4 nM; Potency 15848.9 nM
- KDM4A (lysine demethylase 4A): Potency 44668.4 nM
- MCL1 (MCL1 apoptosis regulator, BCL2 family member): IC50 3773.28 nM
- MPHOSPH8 (M-phase phosphoprotein 8): Potency 15003.0 nM
- TP53 (tumor protein p53): Potency 15848.9 nM
